Gene list: glomerulosclerosis
Species: Homo sapiens
Database: Harmonizome dataset GWASdb SNP-Phenotype Associations
Description: A glomerulonephritis that is characterized by hardening of the glomerulus in the kidney. (Human Disease Ontology, DOID_0050851)
Link: http://jjwanglab.org/gwasdb/gwasdb2/gwasdb2/go_trait/HP:0000096
Set type: phenotype
Association: gene-phenotype associations by manual GWAS curation
Measurement: genetic association by data aggregation from genome-wide association and other genetic association studies

Genes (366):
HLA-DRA, IL23R, STAT4, TSBP1, LPP, ATG16L1, NOTCH4, TNXB, BLTP1, OTUD3, ATXN2, ITGAM, ERBB3, HLA-DPA1, BAG6, TAP2, MCCD1, CARINH, HLA-F-AS1, EHMT2, CLEC16A, HLA-DMB, C2, NAA25, CD58,
NKX2-3, ETS1, CTSH, HLA-DQA2, HLA-DQB2, HLA-DRB4, IL13, EVI5, TAGAP, ZGPAT, CFB, TNFRSF1A, TRAF1, TNFSF14, AHI1, TNPO3, LACC1, BTNL2, PUS10, TNIP1, HLA-DQA1, APOL1, TNFAIP3, GSDMB, CEP43,
MST1, MMEL1, BACH2, GLIS3, ANKRD55, CD86, SIRPG, IL2RA, HLA-DMA, CCR6, CD69, IFIH1, PRKD2, CYP24A1, METTL1, CDSN, PSORS1C1, POU5F1, CTLA4, STAT3, SP140, CBLB, PTPN2, TNFSF15, TCF19,
KIF1B, SLC30A7, BANK1, RNF5, BRD2, NCOA5, SPRED2, PPT2, CDKAL1, ZMIZ1, STAT2, LOC100506459, ITLN1, JAZF1, AGAP2, ATXN2L, HORMAD2, INAVA, SBNO2, DHX16, ICOSLG, AGER, TIMMDC1, CD247, MALT1,
CD6, IGF2, PHRF1, ZNF767P, DKKL1, MAPK1, SKAP2, ICOS, RNASEL, HLA-DPB1, PXK, PLEK, PVT1, ARHGAP31, CD40, MPV17L2, SPATA2, CD226, CLECL1, MERTK, C6orf15, ADAD1, CIMAP1B, BATF, UBASH3A,
IL7R, SLC15A2, CTNNA3, MLANA, LOC100506047, ZFP90, SLC44A4, IL17REL, MACIR, FAM107A, HLA-F, RPS6KB1, KCNMA1, SOX5, ZBTB46, MANBA, PRRC2A, HSPA1L, WHR1, EPS15L1, MGAT5, SKIC2, HCG22, PRKRA, HACE1,
SPEF2, LOC100294145, NELFE, SAE1, AK5, SUMF1, MSH5, MYNN, TMEM39A, SNHG28, MPHOSPH9, CLSTN2, SYK, VAV2, GPC5, PVR, ARHGEF10, ZNF433, KIF21B, GRB10, TRIM31, KANK1, MUCL3, ASAP1, LINC01551,
LEKR1, NDFIP1, CSMD1, PDZRN4, DNAJB11, RAPGEF5, RPL5, RREB1, FCRL3, RELN, NRXN1, MOG, ALPK2, C1GALT1, PLCL2, EGFL6, TRIM2, CHST12, NLRP11, CARMIL1, SLC24A3, TIAM1, TOGARAM2, PCSK5, TLL1,
YWHAG, MET, AXDND1, OPCML, TG, KPNB1, NCKAP5, IL12A, LOC100506023, GPR75-ASB3, VTI1A, SAMD12, POPDC3, POU2F3, FHIT, DDX39B, HSDL1, IMMP2L, ETV6, CDH18, PCDH7, DYSF, DIPK1A, ELMO1, ERBB4,
PHACTR2, HS6ST3, TRIM10, HDAC9, SDCBP2, NXN, TBC1D4, CLDN14, RNF213, PARD3B, TNKS, SMAD3, EFNA5, APBB1IP, MCTP2, CNDP2, GRM7, DGKQ, DPPA2, PKIA, HEMK1, RBMS3, MAML3, CCHCR1, NKAIN2,
CYFIP1, GATC, ALDH1A2, EVA1A, HSD17B2, CD300A, ZNF423, NSD1, CASK, COL27A1, SLIT3, NPHS2, DENND1A, ERG, TGFBR3, LRRC4C, PSORS1C2, ANKRD26P3, GRIK1, NRG1, GALNT17, CTNND2, STX8, E2F5, MAGEB10,
TNP2, RBFOX1, TRAPPC9, ST6GALNAC3, LOC388210, CACNA2D1, CPVL, MUC22, PTCHD1-AS, CPE, KSR2, ARHGEF12, CADM2, MUC21, SYN3, ZBTB20, CRACD, CPNE4, AACS, RIN2, BABAM2, ARHGEF3, TRIM26, ASB3, APOM,
DNAAF4, A2ML1, PLXNA2, CNTN6, ROBO2, OSBP2, IL6, NCF4, EPHA6, SFSWAP, LOC158435, RPS6KA1, ARHGAP17, PPP3CA, ZFP69, IL7, RAB3B, HNRNPLL, RRP1B, ALK, ARMC9, GFI1, KDM4C, AGBL1, TSPAN16,
IRAK2, GRIK4, GIMAP1-GIMAP5, DSCAML1, NOL10, TENM4, CENPM, AGPAT1, CHODL, RSPO2, NPAS3, C1QB, SUSD3, DOCK2, SORBS2, CADPS2, FBXO32, USP8, HPGDS, DNM3, LRRK1, UNC5B, PTGER3, CTNNA2, ICAM3,
PDZD2, CDH11, TTYH2, IL12RB2, COL25A1, HAPLN1, PAK5, TAFA1, MXD1, HDGFL3, DIAPH1, CYB5B, LOC440600, KLRB1, DSCAM, STK39
